Organism: Homo sapiens
Source: ChEA3 tissue library, ovary
Content: genes co-expressed with the factor in samples of this tissue

Co-expressed genes (300):
DNAJA1P4, PCP2, OR13C6P, AC020915.2, ICE2P1, RP11-404K5.2, RPS15AP6, PIEZO1P2, AC005105.2, RP11-736I10.2, CTD-2509G16.3, CHCHD2P8, MYL12AP1, YWHAZP7, CHTF8P1, RP11-20P5.2, OR2S1P, BCLAF1P1, AC109344.1, RP11-438O11.1, SDHCP1, RP11-561N12.1, TSGA13, LYPLA1P3, THPO,
C11orf87, EFCAB9, AC092638.2, RP11-457D20.2, UBE2D3P3, CYP4F29P, NPM1P2, AC004980.9, RPS20P21, MTCYBP13, MSL3, AL121578.7, VENTX, TCAM1P, OR7E125P, RP3-486I3.4, HSP90B2P, SHKBP1, ZNF285BP, VN1R78P, IGHV7-56, NGB, MISO1, CTD-2007N20.1, CICP13,
RP11-22C11.1, RPS2P35, CFAP52, HCG22, FYB2, OAZ3, ATP5F1AP3, RP11-209M4.1, RP11-536C10.1, TOB2P1, SLC2A5, TPCN1, SDCBPP3, NPM1P10, SEPTIN8, KRT18P26, DCLK3, KRT18P5, RP11-333E13.4, NLGN4Y, PHF7, MKNK2, MARVELD3, RP11-574F21.3, C2orf69,
CTD-2116N17.1, GABRA1, RP13-347D8.7, AC012454.4, RP5-859M6.1, OR2T29, VPS4B, GLCCI1, NEUROG2, CPLX3, RP11-179H18.5, CYP2T3P, GPR155, GVQW1, ZBTB8B, ABC13-47656900H15.1, SP5, PPP1R11, BRD3OS, LINC00933, RP11-274B21.1, RBM6, PPM1B, GLRX3P2, CNDP1,
CTC-360J11.4, WWOX, HRH3, MTCO3P12, OXER1, KRT18P58, SLC26A10P, AC000095.12, RP11-208P4.1, MVB12B, ERVFRD-3, HMGB3P1, KHDC1, RUNDC1, RP4-718P11.1, PRSS50, SFSWAP, USP37, CICP16, RP11-173M1.5, RP11-259G18.2, DNAJC18, ZNF132, MVK, ABC12-47964100C23.1,
DCAF8L2, STON1-GTF2A1L, RPL3P12, BAK1P1, KRT18P21, DEPDC4, RP11-30B1.1, CASP16P, RP11-548K12.5, RP11-723O4.3, WFDC1, PNPLA4, EXOC5P1, HINT1P1, AC111200.2, SLC14A2, PIGA, RP11-252A24.2, PKMP2, RPL3P5, RP11-551L14.4, SLC17A4, HENMT1, SNRNP35, PUS10,
CFAP299, RP1-179P9.3, LTB4R, TSEN54, WDR88, HOXC5, PLCD4, CDC20B, NPM1P46, CSPG4P5, SPACA9, ZKSCAN4, EPHA10, CTD-2410N18.5, EN2, NAAA, C20orf202, ZNF527, STS, BET1, PCDH11X, AC026954.6, KIR3DX1, PRR25, MTAPP2,
TRIM3, PTPRT, RBAK-RBAKDN, RP11-551G24.2, CPSF7, HNRNPCP6, REXO4, FAM3B, HAUS8, PLEKHG2, IL37, FCAMR, CSRP3, IL17RA, RASGEF1B, SPATA31F2P, SPATA21, HSD17B7P2, MYO3A, RGS17, DCAF17, RP11-228M15.1, RP11-571F15.2, CHCHD7, SLC4A10,
HPCA, RP11-259G18.1, RBFOX3, YWHAZP6, ZP3, GLP1R, RP13-726E6.2, GPR12, GRAPL, RP1-47A17.1, JAM2, IL5RA, CD6, H4C12, AL645728.1, RANBP1, CHGB, KLF8, CD1E, NAP1L4P1, IL4R, KRT8P20, WDR41, GMDS, RP11-177C12.4,
EEF1B2P3, EFS, CSTL1, ADSL, SEZ6L2, SLC2A3P4, ICA1, GPRASP2, TRBV12-3, SPATA2P1, TMCO4, ZNF772, CLEC4C, GNL3LP1, CD3D, TBCEL, THA1P, RP11-788M5.3, GTF2H2C, DPY19L2P3, PRXL2C, CTD-2207O23.10, RP11-169L17.3, HMGN5, MRAP2,
AC005042.2, BRMS1L, VPS53, DNAI1, AZU1, LDC1P, C19orf44, INMT-MINDY4, TGIF2P1, GOLGA6L1, BBS9, AC010980.2, PGAM2, TTLL9, EXO1, FAM131A, RP4-569D19.5, AC008074.1, CH17-124M20.1, ATP6V1G2, KRABD5, RP11-274B21.13, EPS15, MMP25, PHACTR3,
BCRP7, DOK1, ZNF76, LEPROTL1, FRRS1L, MAP6D1, MAP1LC3A, VSIG10, ODR4, MTND5P12, VN2R19P, GSG1, ZC3H8, NWD1, MTCO3P13, NCKAP5, RBMX2P3, OR3B1P, ZNF225, PPP4R3C, NOS1AP, HAUS6P3, RP11-356C4.6, ARMCX7P, UBE2SP1

Transcription factor: GBX1 (gastrulation brain homeobox 1)
